Organism: Xenopus tropicalis
Source: Alliance of Genome Resources disease annotations
Evidence codes: IEA electronic annotation

Associated genes (5):
- dact1 (dishevelled-binding antagonist of beta-catenin 1): implicated via orthology, IEA based on DACT1 (Hsa)
- sall1 (spalt-like transcription factor 1): implicated via orthology, IEA based on SALL1 (Hsa), Sall1 (Mmu), salm (Dme), salr (Dme)
- sall2 (spalt-like transcription factor 2): implicated via orthology, IEA based on salm (Dme)
- sall3 (spalt-like transcription factor 3): implicated via orthology, IEA based on salm (Dme), salr (Dme)
- sall4 (spalt-like transcription factor 4): implicated via orthology, IEA based on salm (Dme), salr (Dme)

Disease: Townes-Brocks syndrome
A syndrome that is characterized by imperforate anus, dysplastic ears often associated with sensorineural and/or conductive hearing impairment, and thumb malformations.
Identifier: DOID:0050887
Synonyms: anal-ear-renal-radial malformation syndrome; deafness-imperforate anus-hypoplastic thumbs syndrome; imperforate anus-hand and foot anomalies syndrome; imperforate anus with hand, foot, and ear anomalies; REAR syndrome; renal-ear-anal-radial syndrome
Parent terms: is a autosomal dominant disease; is a sensorineural hearing loss; is a imperforate anus; is a syndrome; is a Multiple Abnormalities
